Organism: Mus musculus
Source: miEAA, GO Annotations indirect mature

microRNAs (11):
mmu-miR-124-3p, mmu-miR-1264-3p, mmu-miR-128-3p, mmu-miR-129-5p, mmu-miR-150-5p, mmu-miR-344d-3p, mmu-miR-344e-3p, mmu-miR-410-3p, mmu-miR-5127, mmu-miR-539-5p, mmu-miR-665-3p

microRNA set: histone H4-K12 acetylation (GO:0043983)
